# retrograde neuronal dense core vesicle transport

Organism: Homo sapiens
Source: miEAA, miRPathDB GO Biological process mature

microRNAs (6):
- hsa-miR-1296-5p
- hsa-miR-203a-3p
- hsa-miR-4512
- hsa-miR-6073
- hsa-miR-7160-3p
- hsa-miR-9-5p
